# MAX MCF7 HG19

Organism: Homo sapiens
Source: ChEA3, ENCODE ChIP-seq library
Content: genes bound by the factor in one ENCODE ChIP-seq experiment

Putative targets (1162):
DBI, GUSB, HLF, TROAP, ZC3H18, RNPS1, PSMD4, TRAPPC3, SDR42E1, AVPI1, DCP1A, CENPK, MIR3175, MRPL44, STK4, SLC22A5, RBM4, FH, ZNF296, SEC22A, AP3M1, GPAM, MTERF2, HYAL3, DIS3L2,
PYGB, NOC3L, GSTZ1, EIF4EBP3, GPRASP3, SRRM3, CLIC4, ALDOA, IFT172, MRPS16, COPS6, PEX19, PI4K2B, API5, ZMAT1, TAF6L, SF3A3, ACTR3, WDR19, TBC1D12, BOLA3, PFAS, WDFY1, ZSWIM2, ATIC,
EEF1AKMT2, GNB1L, RPL30, TXNDC17, G6PC3, CPSF7, SLC12A7, ORC5, ZBTB26, SLCO4C1, PDCL3, DCUN1D5, MIR4453, ASNSD1, MARCHF7, MCM8, FARSB, FAM114A2, TAF2, METTL6, PANX1, INTS9, ACO1, ARMC3, ZNF593,
MAP7, TRIM29, ARFIP1, TMEM39B, IKZF3, LRRC47, NOX5, TMEM101, HIPK1, APEX1, MRPS14, TMEM59, ADHFE1, MCM2, EPN3, PARN, CNTD1, WDR45B, TCTA, TUSC2, RDM1, CCNYL1, SRP19, ALG2, CHMP4C,
CTSH, CCDC180, NPTN, EBPL, SEC22B, CRLS1, ARRDC2, STARD13, ZNHIT6, ARL2-SNX15, COPZ1, ITPR1, ELF3, IP6K2, CTDSPL2, CDH15, POLD1, NBEAL1, ARMCX5-GPRASP2, CBR1, MAML3, ZNF843, DMRT2, UTP25, POC5,
ZCCHC4, COA5, PIP5K1A, STRADA, ARPC3, SNAPIN, SYTL2, SAXO6, GGA2, TRIM56, RNF121, CYB561D2, TLR2, RPPH1, RPS28, PIGL, CD151, RFC4, ERGIC3, EIF3E, NUTF2, TMEM208, CCDC191, PKMYT1, ATF7IP2,
SFN, UBE2T, SRFBP1, PYROXD2, TSEN34, WWTR1-AS1, SEC61G, F2RL1, RIBC2, MKRN2, FRA10AC1, MTRR, ACBD5, EMC4, PLBD2, NKTR, CREBL2, AKAP8L, PTRH1, MFAP1, VAC14, CASTOR1, RBM45, WASHC4, CCDC87,
LARP1, NDUFV2, RAB18, SEC23IP, INTS11, CSTF1, RPL21P28, HSD17B10, SF3B1, WDR81, CTU1, DDX54, HBEGF, RPSA, EIF2B3, MECR, RUVBL1, TXNDC9, TBC1D13, SHMT1, PPIH, TRMT1, DFFA, WDR48, IFT70A,
PPM1G, ZC3H7B, SRRT, PRECSIT, DCXR, UNC45A, ECI1, ANKRA2, TCF25, BLOC1S6, FKBPL, AIMP2, CCDC47, SNX8, ABCB8, TRMT13, SLC8B1, DNAJC11, THSD1P1, PFKFB2, HMGCS1, RAD51, NIPA2, ACSL3, BTD,
DDIT4, MFN2, NSG2, TFIP11, NOL6, RPF2, ENOSF1, PHF13, MRPS15, DCP2, EIF3H, XRRA1, GTSE1, GLRX3, AP1G1, RC3H2, PLSCR3, CRBN, ZNF212, SPRYD4, PARP1, LDOC1, CGGBP1, KCTD18, GPAA1,
NACA4P, LRIF1, DDX6, PUM3, MTFR1, BCL2L13, PDCD7, PKN2, GEMIN8, PAXBP1-AS1, CEP83, WDFY2, SLC71A2, ZC3HC1, POLR3GL, GRPEL2, PRPF4, NUP85, G2E3, FRMD3, TASP1, GFPT1, TPK1, RMND1, CCDC117,
GPD1, CCDC138, CTH, CCDC126, TPP2, PARL, SGMS2, LUC7L3, PGGT1B, APIP, PDIA4, DYNC2I1, POGLUT1, PPP1R21, EIPR1, NSMCE1, ATL3, ERCC6, MRPS10, EIF3D, CCDC122, AQR, PCMTD2, CRY1, MCCC2,
FASTKD4, ZNF594, CARMIL1, MPV17, DARS2, ALG10B, RPL35A, PPA1, SLC60A2, SKA3, NSUN6, WASF1, DEPDC1, PHKG2, ANKEF1, HSPA9, TYW1B, NOP10, IRAK4, MSRB1, WDR33, LARS2, ZNF205, SOCS4, STMN1,
GON4L, OIP5-AS1, KIF20B, EIF2S2, THOC1, KYAT1, TTC39B, TRIP4, USE1, MAPKAPK3, MAPK8IP3, IRF9, HAX1, SASH1, PAICS, EIF3G, ZNF284, QRSL1, EXD3, RWDD1, ORC3, GPN3, CDK11B, OAS3, GOSR2,
SLC25A5-AS1, DZANK1, ZNF527, NUFIP2, VPS53, SEMA4F, TIPARP, XRCC5, KRR1, RPS20, RHBDD2, RPS9, RWDD2A, ABCA17P, NKIRAS2, U2AF2, NDUFB3, RBX1, DDX23, RPS16, CEP41, IFNAR1, CHRNB4, GNPAT, ARFIP2,
DHX8, PNPT1, SPESP1, SLC30A6, INO80B, AP3B1, NSA2, WDR54, SNAPC1, THAP7-AS1, TMEM170A, TIAL1, TMEM183BP, GNMT, CEP55, ACTR10, TRAFD1, TRMT10C, DMAP1, HARS1, COQ10B, FCF1, NDUFA7, NSMCE3, LAD1,
USP30, DGCR6L, GRK6, COMMD4, RAB2B, UEVLD, BTF3, RRAGA, GGCT, SNRPB2, SPAST, PACC1, INO80, KLHL7, STOML1, THOC7, GATB, EVPLL, ARMC1, WARS1, AKAP17A, TIMM17A, RLF, MAGOHB, SMG6,
GCDH, ZMYM5, TMEM126A, ST13, SPATA24, ASPH, TIMM10B, RAB10, PIGG, TAB1, DCTPP1, EAF1, VTA1, USP14, PPIB, ZNF585B, ZDHHC21, PFDN5, SPPL3, FTO, ZNF846, SLC31A1, FAM86C1P, SRP9, ZNF644,
DYNC2I2, MYEF2, DEPDC5, SLC25A11, DEK, CPSF2, PCCA, IFT56, MRM3, FEM1C, NME7, DDX19A, ZNF549, LARS1, ESYT1, HAUS3, ZNF443, SNAPC3, TSSK3, DEF8, PSMD11, RFC1, MED23, DHX37, PDSS1,
OGFOD1, TMEM14C, ZNF771, TMEM41B, SAMM50, WWP2, DNASE2, PSMA5, OSGEP, ETHE1, WDR25, SNX3, FASTKD3, PASK, ACSM3, PSPH, BSG, NDUFAF1, ALG13, WDR3, ATF2, LINS1, GCSH, RAD21L1, ORMDL1,
PSMA6, MCM10, CCDC51, CHTOP, TGFBR2, YKT6, HYCC2, GORAB, TRAIP, KAT2A, JMY, B9D1, H2AC12, TAF11, ZNF420, KIAA1586, PRMT9, TOR1A, APBB2, WDR31, TRPC4AP, ZNF510, RIOK1, C1QBP, XTBD1,
C5AR2, RILPL2, PKP1, MRPL17, CCDC24, SLC7A5, CFAP144, LYAR, FEN1, ATP6V0D1, NFAT5, TXLNA, RPS15, DPAGT1, NEMP1, NKIRAS1, ZNF805, AHI1, CSTF3, SF3B2, POLG2, ASH2L, AKR1A1, CPSF1, TAF1C,
CHCHD1, COA4, ZNF652, SH3BGR, PER1, ABCF2, CLNS1A, ULK4, POLL, SNHG11, NAPA, FANCG, DHCR7, SDAD1, SLC52A2, UBE4A, ZNF25, PHB1, ATXN1L, ZNF526, MAPK1IP1L, RAB33B, ACBD7, ZNF619, TAF13,
ZNF202, TXNL1, METTL25B, LIG4, SNRNP200, ALAD, CCDC28A, N4BP2L1, PCNT, TXNL4A, SNHG8, MRPS26, PRORSD1P, TTC4, FAM86HP, SAFB, SPIN3, NUF2, ZNF614, RTKN2, NUP98, TMEM161A, HSPH1, RRAGB, OGG1,
DXO, TTC23L, DDX39A, EIF3K, KIAA0586, GFM2, HIGD2A, BBS10, MTF2, NUP107, ASXL2, KLHL20, RPL8, SREK1IP1, TMEM129, ANKRD31, MBIP, PRDX4, NDUFAB1, GDAP2, TRAM1, PNRC1, PGM2, NDUFS8, ZNF620,
FAM91A1, EMC3, ABLIM3, ARL2, ALKBH2, UCHL5, KBTBD4, LINC00526, GALE, ZMPSTE24, LINC00265, MBOAT1, C2CD4A, CNDP2, DTWD1, BAX, SH2D3A, ATP5MC1, ZNF610, CDCA5, DHODH, DYM, STK11IP, DRG2, MRPL15,
UBE3D, ZC2HC1A, RGS9, UTP14A, CDCA7L, RPS10, UNC50, ADPRH, GPATCH2, UTP3, ESPL1, MARCHF5, PRPF19, PMS2, MAPKAP1, FOXRED2, MAP3K8, NUP153, TMEM63C, IRF6, TRMT44, SRPRA, DNAJC12, ESYT3, NUB1,
LIMK2, RARS2, TAX1BP3, CCDC159, MRPL12, CUTA, FBXO36, TRADD, SLC25A12, SLC25A46, BNIPL, MANSC1, TRNAU1AP, DPP9, FBL, RMDN3, RECQL, TP53, E2F8, CCDC14, COPS5, RMRP, RUBCNL, FER1L4, OTUD4,
ATP5MK, TBCEL, KIF11, USP2, PIK3R3, LTV1, DNAJC9, UFL1, VPS33A, SSBP2, SMARCD1, ZDHHC5, SCAI, POLE4, PIH1D2, RHCG, NECAP2, NAA80, CSNK1G3, ERLEC1, MPHOSPH10, CCT3, AREL1, AP1B1, MMACHC,
SAFB2, LRRC8A, GLOD4, DCK, TAF4B, RPA2, POP1, C1D, SKP1, GCAT, DHX35, POC1A, DHRS1, GNB4, EXOSC9, HELB, KANSL3, SRSF1, APOO, ZNF562, GHDC, NET1, ANKRD26, GANAB, SPHK2,
MANEAL, MCRS1, DPY30, PPP2CB, SMC5, UQCRQ, PDS5B, ATP6V1B2, DCAF16, CCDC121, DR1, HERC5, IFT20, TNFRSF10A, AATF, AMZ2, EARS2, FBXL6, P2RY1, MIS18A, ZCCHC9, GAN, DNAH14, PRMT7, TCEANC,
B2M, MRPL27, ARFGAP1, HARS2, ZNF600, LXN, RASGRP1, ZNF696, CENPA, AASDH, TFAM, ZNF767P, POFUT1, HERPUD1, EML4, TMEM141, ATAD2B, CBLB, NCK1, ABHD10, DCAKD, CTNNBL1, H4C3, MMUT, CD164,
MRPS11, HYKK, BLNK, NOC2L, WASHC2A, TMEM14A, CABYR, NEMF, SEL1L, KCNF1, PRKAB1, ADAM32, NDUFS3, MAN2A1, MIEF1, DICER1, DNAJA1, IFI35, RANBP2, ARFGAP3, WDR20, DKKL1, DPH2, TNPO1, CBLL1,
PLEKHM3, RAB11FIP2, MARK3, ATP1A1-AS1, RAB3GAP2, SEC63, ABCA1, NQO1, ACCS, INO80B-WBP1, KDM1A, COXFA4L2, DELE1, UPF3A, GPS1, KIF18B, HEMK2, GGCX, RFX5, BARD1, TMEM35B, DENR, GTF2A2, MAGOH, P4HA2,
THOC5, ANAPC16, THOC2, CENPO, ARV1, TAF1A, NECAP1, PCYOX1L, BLZF1, PABIR2, THADA, UBE2D4, ZZEF1, ACP2, MRPL24, DDX31, CCAR2, INTS12, ELP4, SAP30BP, PAPOLA, TMEM120B, GIN1, PLIN2, ERI1,
SACM1L, PI4KA, NIFK, APEH, INTS8, USP8, ZNF408, NDUFA1, UBXN1, NAA35, DEF6, KIAA0753, NOL8, MIX23, MRPL22, GSR, GNPDA1, UHRF2, CTR9, PAK4, PGBD4, MTMR14, BIRC3, RAB11A, RPS8,
TM9SF1, VKORC1L1, ADH5, TEX9, COA7, UBLCP1, MCEE, POMT2, SRPK1, UBA52, NOD1, CYB5R4, MRPS31, DCAF11, ISOC1, ZNF621, PMS2P3, PRELID3A, ATRN, HASPIN, PPP1R8, ZNF749, RSU1, ATM, CSTB,
SOAT1, ZNF174, AMPD2, FAM24B, STOML2, EIF5A2, RPL21, HNRNPUL1, MIMS1, PPM1K, KXD1, NHLRC1, NAMPT, TMEM183A, ACAD11, BNIP3L, CIP2A, HEATR1, SERINC1, GUCY1B1, SMC2, RBBP9, GPATCH4, TBCD, WDSUB1,
WDR24, POFUT2, WDHD1, MYL12B, NDUFV1, YIPF1, SLC25A6, B4GALT1, OS9, MNS1, SVOP, SIRT6, IFT88, HADHB, GALT, CCNG1, ARG2, PHF14, ZNF740, GPNMB, PNPLA6, TMEM147, GPALPP1, NUDCD1, SGSM1,
RANBP3, SWSAP1, DPCD, CPEB3, RPS19BP1, GPCPD1, AARS2, CDC23, SCAF11, SLC7A6OS, POLR1C, KDM4C, MAK16, DCLRE1C, ZNF354B, NARS2, TMEM106B, ZNF32, DHTKD1, UBXN7, INTS10, RRN3, ZNF525, NDRG1, ZNF512,
PARP16, BRMS1, NSUN3, MRPL32, PMM2, RING1, ACTR6, TRIAP1, SYCE2, TBCCD1, TRIM59, PEX14, PIGA, ERCC1, KRIT1, DEPDC1B, VCPKMT, SOX4, EIF4A3, CEP85, EFCAB10, GTF2F2, TRMT61B, ATP6V0A1, RNF144B,
MAP4K5, RNFT2, SKIC3, C1QTNF2, KIDINS220, PDCD6, COX11, CDK11A, ANXA6, KIAA0825, VCL, AMDHD2, PDE12, CEP20, PPIL4, NFE2L1, ELL3, CISH, SDHAF2, RAD54L, SF3A1, UBE2V1, SPEF1, SNIP1, DUS4L,
ARPC1A, USP53, TNKS2, MARS2, GEMIN7, ANAPC1, POT1, SPIN4, ZNF461, TMEM177, MOAP1, EEF1A1, EEF1G, MDH1, ZNF324, HNRNPA3, ZNF354A, KNL1, RPS10-NUDT3, H1-3, ISG15, INTS1, SELENOS, ELOVL3, ZNF121,
NANP, ZNF79, BLM, ZNF287, ZFYVE27, RPL10A, COA3, ZNF207, NABP2, TESMIN, TMF1, RPUSD2, STAG3L4, UBALD1, VWA3B, HELQ, YTHDC1, ID2, COMMD9, DDX47, ING4, ATG16L1, SNX4, TECPR1, COMMD2,
SULT2B1, XXYLT1, GTF2A1, ERI3, MGST3, SLC7A11, HERPUD2, MIR3124, EHD4, ILF2, RNF139, CHPF2, SRP68, CAP2, TMUB1, RDH13, TMPRSS4, IMP3, SYBU, GATC, KLHL32, CPQ, DNA2, CYB5R5, RALA,
IRF2BP1, GPR180, LATS2, KDM5A, METTL2A, UROS, DNAJC30, POLR1F, CYB561, METTL2B, TRAK2, NOB1, PARK7, PMVK, NDUFA12, URGCP, TMED10, DTWD2, SAR1A, POR, SART1, NPHP4, MTFR2, CEP295, RPL39L,
TCEA1, ZW10, ARHGEF19, CDKL3, ABCA7, MIR3917, KIF18A, BMP4, DNAJC8, METTL18, MRPL11, SLC4A2
